Organism: Sus scrofa
Source: Gene Ontology annotations
Aspect: biological process
Evidence codes: IEA electronic annotation

Genes annotated directly (1):
- LOC102165761 (heterogeneous nuclear ribonucleoprotein U): involved in, IEA

GO term: RNA localization to chromatin
A process in which RNA is transported to and maintained in a part of a chromosome that is organized into chromatin.
Identifier: GO:1990280
Synonyms: RNA localisation to chromatin
Parent terms: is a RNA localization
